# CRYL1

Organism: Homo sapiens
Source: Harmonizome dataset Pathway Commons Protein-Protein Interactions
Set type: interacting protein
Association: protein-protein associations from low-throughput or high-throughput protein-protein interaction data
Measurement: association by data aggregation

crystallin, lambda 1. The uronate cycle functions as an alternative glucose metabolic pathway, accounting for about 5% of daily glucose catabolism. The product of this gene catalyzes the dehydrogenation of L-gulonate into dehydro-L-gulonate in the uronate cycle. The enzyme requires NAD(H) as a coenzyme, and is inhibited by inorganic phosphate. A similar gene in the rabbit is thought to serve a structural role in the lens of the eye. [provided by RefSeq, Jul 2008] (NCBI Entrez Gene Database, 51084)

Genes (3):
- ABCC6 (ATP binding cassette subfamily C member 6)
- ELAVL1 (ELAV like RNA binding protein 1)
- UBC (ubiquitin C)

Link: http://www.ncbi.nlm.nih.gov/gene/51084
